FAT2
Homo sapiens, Harmonizome dataset Pathway Commons Protein-Protein Interactions

FAT atypical cadherin 2. This gene is the second identified human homolog of the Drosophila fat gene, which encodes a tumor suppressor essential for controlling cell proliferation during Drosophila development. The gene product is a member of the cadherin superfamily, a group of integral membrane proteins characterized by the presence of cadherin-type repeats. In addition to containing 34 tandem cadherin-type repeats, the gene product has two epidermal growth factor (EGF)-like repeats and one laminin G domain. This protein most likely functions as a cell adhesion molecule, controlling cell proliferation and playing an important role in cerebellum development. [provided by RefSeq, Jul 2008] (NCBI Entrez Gene Database, 2196)

Link: http://www.ncbi.nlm.nih.gov/gene/2196
Set type: interacting protein
Association: protein-protein associations from low-throughput or high-throughput protein-protein interaction data
Measurement: association by data aggregation

Genes (13):
- ERBB4 (erb-b2 receptor tyrosine kinase 4)
- CSNK2B (casein kinase 2 beta)
- CTNND1 (catenin delta 1)
- CSNK2A2 (casein kinase 2 alpha 2)
- ERBB3 (erb-b2 receptor tyrosine kinase 3)
- CSNK2A1 (casein kinase 2 alpha 1)
- FER (FER tyrosine kinase)
- EGFR (epidermal growth factor receptor)
- FYN (FYN proto-oncogene, Src family tyrosine kinase)
- SRC (SRC proto-oncogene, non-receptor tyrosine kinase)
- ERBB2 (erb-b2 receptor tyrosine kinase 2)
- CTNND2 (catenin delta 2)
- PTPN1 (protein tyrosine phosphatase non-receptor type 1)
